MARVELD2 (Homo sapiens): relations recorded in curated interaction databases

MARVELD2 interacts with ACAD9 (IntAct/BioGRID) [PMID 28514442, 33961781]; ARF6 (BioGRID) [PMID 34079125]; ARL4C (BioGRID) [PMID 35844135]; B3GAT1 (BioGRID) [PMID 34079125]; BAIAP2L1 (IntAct/BioGRID) [PMID 28514442, 33961781]; C11orf52 (BioGRID) [PMID 34079125]; CAV1 (BioGRID) [PMID 34079125]; CDH1 (BioGRID) [PMID 25468996]; CFTR (IntAct) [PMID 36012204]; CHMP4C (BioGRID) [PMID 31586073]; CTBS (IntAct/BioGRID) [PMID 28514442, 33961781]; CTDSPL (IntAct/BioGRID) [PMID 27880917]; CXADR (BioGRID) [PMID 34079125]; DDX39A (BioGRID) [PMID 32393512]; DIRAS3 (BioGRID) [PMID 34079125]; DNAJC5 (BioGRID) [PMID 33957083]; ECSIT (IntAct/BioGRID) [PMID 28514442, 33961781]; ELAVL1 (BioGRID) [PMID 19322201]; ERGIC2 (BioGRID) [PMID 34079125]; FATE1 (IntAct/BioGRID) [PMID 32296183]; GAP43 (IntAct/BioGRID) [PMID 28514442, 33961781]; GJA1 (BioGRID) [PMID 34079125]; GJD3 (BioGRID) [PMID 34079125]; HRAS (IntAct/BioGRID) [PMID 30194290]; ITCH (BioGRID) [PMID 28436082, 33100129].
MARVELD2 interacts with KCNJ2 (IntAct) [PMID 32541000]; KCNK3 (IntAct) [PMID 36012204]; KRAS (IntAct/BioGRID) [PMID 30194290, 34079125]; LAMP1 (BioGRID) [PMID 34079125]; LAMP2 (BioGRID) [PMID 34079125]; LAMP3 (BioGRID) [PMID 34079125]; LAMTOR1 (BioGRID) [PMID 34079125]; LYN (BioGRID) [PMID 34079125]; MCM7 (IntAct) [PMID 23764002]; MOV10 (BioGRID) [PMID 22658674]; NDUFAF1 (IntAct/BioGRID) [PMID 28514442, 33961781]; NRAS (IntAct/BioGRID) [PMID 30194290]; NT5DC3 (BioGRID) [PMID 33961781]; NXF1 (BioGRID) [PMID 22658674]; OCLN (BioGRID) [PMID 34079125]; PARD3 (BioGRID) [PMID 34079125]; PKHD1 (BioGRID) [PMID 34079125]; PLG (IntAct) [PMID 26822058]; RAB11A (BioGRID) [PMID 34079125]; RAB2A (BioGRID) [PMID 34079125]; RAB35 (BioGRID) [PMID 34079125]; RAB5C (BioGRID) [PMID 34079125]; RAB7A (BioGRID) [PMID 34432599]; RAC1 (BioGRID) [PMID 31871319]; RAP2A (IntAct/BioGRID) [PMID 28514442].
MARVELD2 interacts with RHOB (BioGRID) [PMID 34079125]; RHOF (BioGRID) [PMID 31871319]; RHOJ (BioGRID) [PMID 31871319]; RHOQ (BioGRID) [PMID 31871319]; RND3 (BioGRID) [PMID 31871319]; STK38 (IntAct/BioGRID) [PMID 28514442, 33961781]; STX7 (BioGRID) [PMID 34079125]; TJP1 (BioGRID) [PMID 33100129]; TMEM17 (IntAct/BioGRID) [PMID 26638075]; TMEM216 (IntAct/BioGRID) [PMID 26638075]; TP53 (BioGRID) [PMID 32807901]; TTL (IntAct/BioGRID) [PMID 28514442, 33961781]; VHL (BioGRID) [PMID 10635329]; VIRMA (BioGRID) [PMID 29507755]; ZFPL1 (BioGRID) [PMID 34079125].